GO term: female pronucleus assembly
Species: Canis lupus familiaris
Database: Gene Ontology annotations
Description: Assembly of the haploid nucleus of the unfertilized egg.
Identifier: GO:0035038
Parent terms: is a nucleus organization; is a organelle assembly; part of single fertilization
Aspect: biological process
Evidence codes: IEA electronic annotation; ISS sequence or structural similarity

Genes annotated directly (1):
- WEE2 (WEE2 oocyte meiosis inhibiting kinase): involved in, IEA; ISS
